# cobalt-precorrin-5B C1-methyltransferase activity

Organism: Pseudomonas aeruginosa PAO1
Source: Gene Ontology annotations
Aspect: molecular function
Evidence codes: IEA electronic annotation

Catalysis of the reaction: cobalt-precorrin 5B + S-adenosylmethionine = S-adenosylhomocysteine + cobalt-precorrin 6A.

Genes annotated directly (1):
- cbiD (cobalt-precorrin-5B C(1)-methyltransferase): enables, IEA

Identifier: GO:0043780
Synonyms: cobalt-precorrin 5B C1-methyltransferase activity
Parent terms: is a methyltransferase activity
